Organism: Homo sapiens
Source: Harmonizome dataset Pathway Commons Protein-Protein Interactions
Set type: interacting protein
Association: protein-protein associations from low-throughput or high-throughput protein-protein interaction data
Measurement: association by data aggregation

Genes (523):
MRPL19, ME2, SLC25A5, LDHB, VIM, RRAS2, TIMM21, RPS12, MRPS34, DDX3X, MRPS7, VDAC2, RPL7, NUCLEOLIN, RTN4, MCCC2, GNB1, TRUB2, PGAM5, TMLHE, VAPB, YBX1, PHB1, PIN4, LMAN2,
CD4, SCO2, IGF2BP2, SLIRP, SLC25A13, TIMM9, TMED10, PDK3, HDHD5, HADHA, MALSU1, ERP29, RAB11A, MRPL27, CNP, FOXRED1, HTT, KIAA2013, SLC6A1, THY1, ATP5MG, TOMM40, RBFA, MOV10, HSPD1,
HSPA9, RPUSD4, PNPT1, MRPL43, EEF1D, ATP5F1D, VARS2, MRPS11, HSPE1, PSMD2, CLTC, SRPRB, MRPL1, PYCR2, PMPCA, MRPL12, METTL17, NEGR1, AGK, SUPV3L1, ATP5F1A, EEF2, TFAM, SLC3A2, SLC25A1,
UQCRC2, CLPX, AHNAK, TIMM50, TXNDC5, MRPL16, RPL11, COQ8A, IKBKE, RAC1, VAPA, ATP1A1, MRPL18, MRPS17, ALDH1B1, MYL6, EIF5A, MTPAP, GNAI2, MRPL15, PFDN2, COX5A, ITGA2, EIF3M, ISCA1,
GADD45GIP1, TCP1, GSTP1, ENDOD1, PFN1, MRPL48, POLDIP2, DDX28, MAX, GLUD2, CTNND1, HSPH1, MRPL32, TFB1M, RPS9, FSCN1, DHRS2, NACA, PCBP1, SQOR, BCAP31, ABCC1, ABCB7, YWHAG, COX6C,
AHSG, MRPS5, AIFM1, HNRNPH1, ATAD3A, STX1B, FLOT1, AARS2, NTM, CDV3, ETFA, EIF3C, CA4, MRPL9, ACOT9, ANXA2, PGAM1, H2BC7, THNSL1, TNPO1, MRM3, PRDX4, ANXA1, ATP2A2, CKAP4,
SDHA, PPIB, MRPL39, PHB2, UQCRH, MRPL28, NDUFAF3, MYC, COX4I1, PRDX3, RAB2A, PUS1, NME2P1, CLIC1, ATP2A3, LONP1, CYC1, PRNP, MRPS30, SFXN1, KPNB1, IMMT, VCP, MTIF2, YWHAZ,
ALDH1L2, STOML2, MRPL20, EIF3I, YWHAB, NDUFS8, MRPS15, MRPL44, MRPS9, DAP3, UBC, ALDH18A1, UGGT1, MME, ECH1, TAF1, P4HB, DDX24, CFL1, SLC25A12, LANCL1, MCU, HNRNPA2B1, RAB2B, ACAD9,
MRPS22, MRPS2, TPP1, STX1A, PARS2, PRORP, GNB2, NDUFS3, HARS2, RPS13, MRPL3, LDHA, SFN, GNAZ, RPS19, GSTK1, NOA1, SSRP1, TFRC, ATAD3B, PMPCB, MAP7D1, EIF3B, LETM1, TMX1,
SARS2, BSG, HNRNPA1, NGRN, ARF4, RBM27, MRPL24, ATP5F1B, ACTB, ARL2, PLSCR1, SLC25A18, CHCHD1, GRPEL1, LCK, RPS4X, SF3B4, EEF1B2, NSUN4, GTPBP10, DIRAS2, STXBP1, TPI1, MRPS27, MRPS28,
SLC25A11, MRPL55, ALDH2, MRPS21, CALU, PPIF, PCNA, NDUFA13, S100A11, CHCHD4, EPB41L3, CCT5, MTRES1, ANXA5, PDIA4, CS, RACK1, MMAB, PQBP1, OXA1L, NME4, NDUFS1, UBA52, RPS10, ITGB4,
RPL18, NDUFA7, ITGB1, RPN1, MRPL10, TRMT10C, FASTKD1, CD59, COLGALT1, CYCS, MRPL53, TUFM, NDUFV1, ENO1, NPTN, TUBB4B, ATP6V1H, HSPA8, CANX, GLDC, RPS3A, FUBP1, BASP1, EIF4A2, LRPPRC,
MRPL40, NDUFS5, NDUFA9, POLRMT, RPS18, OPCML, S100A2, RCC1L, TUBB, MYDGF, MRPL49, MRPL22, GLUD1, ERLIN2, MRPL46, HSP90AB1, SYP, DDX39B, ERAL1, C1QBP, SBDS, ANXA3, AHCY, SERPINH1, DNAJA2,
PDIA3, ERO1A, RPL7A, SYT2, PUSL1, FLAD1, MRRF, RPLP1, COX6B1, UQCRC1, CASP4, SLC25A6, CAP1, MRPL58, MRPS31, ACAA1, KRT18, MYL12A, FARSB, HBA2, MTG1, GANAB, MMUT, CTTN, RARS2,
PFDN1, CCT3, TOP1, EIF3E, S100A10, MRPS25, RPS7, TKT, MRM1, GNAO1, LMAN1, DHX30, TACSTD2, HNRNPD, CNTN1, RPS24, TEFM, SIRPA, FARS2, VDAC1, PFDN6, CD44, CPT2, PKM, NPM1,
COX6A1, MRPS10, CCT2, EIF3K, SUCLA2, FBXO6, ATP5PB, TPM4, MRPL11, EIF4A1, PCCB, EIF3D, ACADVL, MRPL51, VBP1, UQCRFS1, DBT, UBB, ECI1, SNAP25, MRPS35, PTCD3, TPM1, HADHB, GPM6A,
MRPS14, NME2, ATP5PO, ARF1, ERLEC1, KRT7, RHOC, TPM3, PPIA, DDOST, CALM1, MRPL41, MARCKS, STIP1, FBN2, MRPL47, COX5B, DDX5, ATP5PD, MRPL50, PRKN, DPYSL2, HLA-B, SEL1L, PGK1,
MAGEA6, PTPN1, YME1L1, NIPSNAP1, SHMT2, SF1, APMAP, NDUFB10, TMEM256, MRPL54, ATF2, NDUFB9, MMGT1, MDH2, FBLN1, MRPS26, SLC25A3, MRPL2, HSPB1, RNF2, ICAM1, PLP1, RPSA, HSP90AA1, MRPL37,
PRDX5, RPS8, SLC25A4, SLC25A10, PFDN5, SUGP1, YARS2, CTNNB1, HK1, ALDOA, RPUSD3, TUBA1A, DES, FASTKD2, GAPDH, ECSIT, MRPS23, TARS2, CALR, CCT4, MGST3, NDUFS2, MRPS6, MAIP1, SERINC3,
HSP90B1, ATP5F1C, DNAJA1, KRT8, PHGDH, NRF1, ALDOC, HSD17B10, AFG3L2, SCP2, GLS, PTCD1, OAT, RAB14, MRPL21, KARS1, DNAJA3, MCAT, SARNP, MRPL13, MRPS18B, AP2M1, SEPTIN7, MRPL14, LAMTOR3,
TWNK, ANXA6, RAB7A, TAGLN2, HSPA1B, RAN, TBCD, HNRNPDL, DLD, MRPL17, ACTN1, MRPS16, SLC2A1, SSBP1, GFAP, MRPL4, MRPS18A, FH, MRPS24, RPLP0, AASS, GRSF1, RPL22

Set: VDAC3
voltage-dependent anion channel 3. This gene encodes a voltage-dependent anion channel (VDAC), and belongs to the mitochondrial porin family. VDACs are small, integral membrane proteins that traverse the outer mitochondrial membrane and conduct ATP and other small metabolites. They are known to bind several kinases of intermediary metabolism, thought to be involved in translocation of adenine nucleotides, and are hypothesized to form part of the mitochondrial permeability transition pore, which results in the release of cytochrome c at the onset of apoptotic cell death. Alternatively transcript variants encoding different isoforms have been described for this gene. [provided by RefSeq, Oct 2011] (NCBI Entrez Gene Database, 7419)
Link: http://www.ncbi.nlm.nih.gov/gene/7419
